GO term: 'de novo' UMP biosynthetic process
Species: Caenorhabditis elegans
Database: Gene Ontology annotations
Description: The chemical reactions and pathways resulting in the formation of UMP, uridine monophosphate, starting with the synthesis of (S)-dihydroorotate from bicarbonate; UMP biosynthesis may either occur via reduction by quinone, NAD+ or oxygen.
Identifier: GO:0044205
Synonyms: 'de novo' UMP biosynthesis
Parent terms: is a UMP biosynthetic process
Aspect: biological process
Evidence codes: IEA electronic annotation

Genes annotated directly: involved in, IEA (4):
dhod-1, pyr-1, R12E2.11, umps-1
